Gene list: Aspartic peptidase
Species: Homo sapiens
Database: Harmonizome dataset InterPro Predicted Protein Domain Annotations
Link: https://www.ebi.ac.uk/interpro/entry/IPR001461
Set type: protein domain
Association: protein-protein domain associations by sequence similarity to domain signatures
Measurement: association by computational motif search

Genes (10):
BACE1 NAPSA PGA4 BACE2 CTSE PGC PGA5 REN LOC101929842 CTSD
